protein-folding chaperone binding
Nakaseomyces glabratus CBS 138, Gene Ontology annotations

Binding to a chaperone protein, a class of proteins that bind to nascent or unfolded polypeptides and ensure correct folding or transport.

Identifier: GO:0051087
Synonyms: chaperone protein binding
Parent terms: is a protein binding
Child terms with annotated genes: Hsp70 protein binding (5)
Aspect: molecular function
Evidence codes: IEA electronic annotation

Genes annotated directly (2):
- MGE1 (mitochondrial nucleotide exchange factor MGE1): enables, IEA
- CAGL0J02310g: enables, IEA

Further genes annotated to more specific terms (5):
- CAGL0L12276g
- CAGL0J10296g
- CAGL0G00154g
- CAGL0F03729g
- YDJ1 (type I HSP40 co-chaperone YDJ1)
